POLDIP3 (Homo sapiens): relations recorded in curated interaction databases

POLDIP3 interacts with A2ML1 (BioGRID) [PMID 33961781]; ACE2 (BioGRID) [PMID 36057605]; ALYREF (IntAct/BioGRID) [PMID 30833792]; APEX1 (BioGRID) [PMID 28986522]; ATXN3 (BioGRID) [PMID 30455355]; BANP (BioGRID) [PMID 25416956]; BCLAF1 (IntAct/BioGRID) [PMID 26496610]; BET1 (IntAct/BioGRID) [PMID 29568061]; BICD2 (BioGRID) [PMID 32296183]; BIRC3 (BioGRID) [PMID 30948266]; BRD2 (BioGRID) [PMID 30554943]; BRD4 (BioGRID) [PMID 32416067]; BRDT (BioGRID) [PMID 30554943]; BSG (BioGRID) [PMID 34709727]; BTRC (BioGRID) [PMID 36199071]; C8orf82 (BioGRID) [PMID 32877691]; CCDC8 (BioGRID) [PMID 24711643]; CCNDBP1 (BioGRID) [PMID 32296183]; CDC14A (BioGRID) [PMID 28675297]; CDCA5 (BioGRID) [PMID 31010829]; CHD3 (BioGRID) [PMID 28977666]; CHD4 (BioGRID) [PMID 28977666]; CIT (BioGRID) [PMID 31586073]; CLEC4D (BioGRID) [PMID 34709727]; CLEC4E (BioGRID) [PMID 34709727].
POLDIP3 interacts with CLK3 (IntAct/BioGRID) [PMID 32707033]; CSF1R (IntAct/BioGRID) [PMID 35384245]; CTNNB1 (BioGRID) [PMID 27684187]; CTSL (BioGRID) [PMID 34709727]; CUL3 (BioGRID) [PMID 35563538]; CUL7 (BioGRID) [PMID 24711643, 31343991]; CYB5D2 (IntAct/BioGRID) [PMID 28514442]; DDRGK1 (BioGRID) [PMID 32807901]; DDX23 (BioGRID) [PMID 34079125]; DDX39B (BioGRID) [PMID 35271311]; DDX41 (IntAct) [PMID 25920683]; DHRS2 (HPRD) [PMID 15341740]; DHX40 (BioGRID) [PMID 34079125]; DHX8 (BioGRID) [PMID 34079125]; DOT1L (BioGRID) [PMID 35850772]; DVL2 (BioGRID) [PMID 36398662]; EIF4A3 (IntAct/BioGRID) [PMID 18423201, 23084401, 29395067]; EIF4G1 (BioGRID) [PMID 25049393]; EIF4G2 (BioGRID) [PMID 22939629]; ELAVL1 (BioGRID) [PMID 29395067]; ELK3 (IntAct/BioGRID) [PMID 35140242]; EP300 (BioGRID) [PMID 33742100]; EPB41L5 (BioGRID) [PMID 33961781]; EPHA4 (IntAct/BioGRID) [PMID 35384245]; EPHA5 (IntAct/BioGRID) [PMID 35384245].
POLDIP3 interacts with EPHA7 (IntAct/BioGRID) [PMID 35384245]; EPHB2 (IntAct/BioGRID) [PMID 35384245]; ERH (IntAct/BioGRID) [PMID 20360068, 23145069]; ESR2 (BioGRID) [PMID 29509190]; ETV4 (IntAct/BioGRID) [PMID 35140242]; EXOSC8 (BioGRID) [PMID 32296183, 34133714]; EZH1 (BioGRID) [PMID 33961781]; EZR (IntAct/BioGRID) [PMID 29568061]; FBXW7 (BioGRID) [PMID 33658012]; FERMT3 (IntAct/BioGRID) [PMID 26496610]; FGFR2 (IntAct/BioGRID) [PMID 35384245]; FOSL1 (BioGRID) [PMID 33961781]; FURIN (BioGRID) [PMID 34709727]; FYCO1 (IntAct/BioGRID) [PMID 26496610]; GATA4 (BioGRID) [PMID 35182466]; GOLGA2 (IntAct/BioGRID) [PMID 25416956, 31515488]; GTPBP3 (BioGRID) [PMID 32296183]; H1-5 (IntAct/BioGRID) [PMID 30021884]; H2AC4 (BioGRID) [PMID 27248496]; H2AC8 (BioGRID) [PMID 27248496]; H2BC9 (IntAct/BioGRID) [PMID 30021884]; H4C1 (BioGRID) [PMID 27248496, 30804502]; H4C11 (BioGRID) [PMID 27248496, 30804502]; H4C12 (BioGRID) [PMID 27248496, 30804502]; H4C13 (BioGRID) [PMID 27248496, 30804502].
POLDIP3 interacts with H4C14 (BioGRID) [PMID 27248496, 30804502]; H4C15 (BioGRID) [PMID 27248496, 30804502]; H4C16 (BioGRID) [PMID 27248496, 30804502]; H4C2 (BioGRID) [PMID 27248496, 30804502]; H4C3 (BioGRID) [PMID 27248496, 30804502]; H4C4 (BioGRID) [PMID 27248496, 30804502]; H4C5 (BioGRID) [PMID 27248496, 30804502]; H4C6 (BioGRID) [PMID 27248496, 30804502]; H4C8 (BioGRID) [PMID 27248496, 30804502]; H4C9 (BioGRID) [PMID 27248496, 30804502]; HDGF (IntAct/BioGRID) [PMID 21907836]; HECTD1 (BioGRID) [PMID 29511261]; HEXIM1 (BioGRID) [PMID 29845934]; HMBOX1 (BioGRID) [PMID 32296183]; HMGB1 (IntAct/BioGRID) [PMID 29721183]; HNRNPA1 (BioGRID) [PMID 25324306, 34079125]; HOMEZ (BioGRID) [PMID 32296183]; HSF2BP (BioGRID) [PMID 32296183]; HSPA1A (BioGRID) [PMID 32687490]; HSPA1B (BioGRID) [PMID 32687490]; HSPA7 (BioGRID) [PMID 32687490]; HSPA8 (BioGRID) [PMID 32687490]; IFI16 (BioGRID) [PMID 25693804]; IFITM3 (BioGRID) [PMID 34709727]; JUN (IntAct) [PMID 25609649].
POLDIP3 interacts with KDM4A (IntAct/BioGRID) [PMID 24981860]; KLF5 (IntAct/BioGRID) [PMID 35140242]; KLHL20 (IntAct/BioGRID) [PMID 26186194, 28514442, 33961781]; KLHL22 (IntAct/BioGRID) [PMID 28514442]; KPNA3 (BioGRID) [PMID 26186194]; KRT31 (BioGRID) [PMID 32296183]; KRT40 (BioGRID) [PMID 25416956]; L1TD1 (IntAct) [PMID 25702638]; LARP7 (BioGRID) [PMID 26725010, 29845934]; LRRK2 (IntAct) [PMID 24947832]; LUZP4 (BioGRID) [PMID 25662211]; LZTS2 (BioGRID) [PMID 25416956, 32296183]; MAB21L2 (BioGRID) [PMID 33961781]; MACROH2A1 (BioGRID) [PMID 24981860]; MAGEA3 (BioGRID) [PMID 31267705]; MAGOH (IntAct) [PMID 23084401]; MAPT (IntAct) [PMID 35063084]; MARK3 (IntAct/BioGRID) [PMID 32707033]; MAU2 (BioGRID) [PMID 31010829]; MED12 (BioGRID) [PMID 27684187]; MEPCE (BioGRID) [PMID 29845934]; MID2 (BioGRID) [PMID 32296183]; MOV10 (BioGRID) [PMID 22658674]; MST1R (IntAct/BioGRID) [PMID 35384245]; MTUS2 (BioGRID) [PMID 25416956, 32296183].
POLDIP3 interacts with MYC (BioGRID) [PMID 29467282, 30415952, 35013218]; MYCN (BioGRID) [PMID 35013218]; MYH7B (IntAct/BioGRID) [PMID 26496610]; NAA40 (BioGRID) [PMID 33916271]; NCBP1 (IntAct/BioGRID) [PMID 18423201, 25049393]; NCBP2 (BioGRID) [PMID 29395067]; NCBP3 (IntAct/BioGRID) [PMID 32960270, 34079125]; NFATC4 (IntAct/BioGRID) [PMID 35140242]; NFX1 (BioGRID) [PMID 31059266]; NIPBL (BioGRID) [PMID 31010829]; NKX2-1 (BioGRID) [PMID 28192407]; NQO1 (BioGRID) [PMID 22939629]; NUAK1 (IntAct/BioGRID) [PMID 32707033]; NUPR1 (BioGRID) [PMID 32780723]; NXF1 (BioGRID) [PMID 22658674, 29395067]; OBSL1 (BioGRID) [PMID 24711643]; ODF2 (IntAct) [PMID 35709258]; OGT (BioGRID) [PMID 32994395]; OSGIN1 (BioGRID) [PMID 32296183]; OTUB2 (BioGRID) [PMID 30662561]; OTX2 (BioGRID) [PMID 32296183]; PAN2 (BioGRID) [PMID 23398456]; PDHA1 (IntAct/BioGRID) [PMID 29128334]; PFKFB2 (IntAct/BioGRID) [PMID 26496610]; PIBF1 (BioGRID) [PMID 32296183].
POLDIP3 interacts with PLEKHA4 (BioGRID) [PMID 31091453]; PNMA1 (BioGRID) [PMID 25416956]; POLD2 (BIND/HPRD) [PMID 12522211]; POLR1C (BioGRID) [PMID 32296183]; POT1 (BioGRID) [PMID 20811636]; PPP1R16B (BioGRID) [PMID 33961781]; PRC1 (BioGRID) [PMID 31586073]; PRMT1 (BioGRID) [PMID 34728620]; PRNP (BioGRID) [PMID 36543142]; PRP4K (BioGRID) [PMID 35271311]; PSIP1 (BioGRID) [PMID 24981860]; PSME3 (BioGRID) [PMID 35271311]; RAB11A (IntAct/BioGRID) [PMID 29568061]; RAB9A (IntAct/BioGRID) [PMID 29568061]; RAD51D (BioGRID) [PMID 32296183]; RAF1 (BioGRID) [PMID 36244648]; RBM33 (BioGRID) [PMID 35271311]; RBM39 (BioGRID) [PMID 28302793]; RBM8A (IntAct) [PMID 23084401]; RBPMS (BioGRID) [PMID 34133714]; RC3H2 (BioGRID) [PMID 30209976]; RECQL4 (BioGRID) [PMID 29229926]; RNASEH2A (IntAct/BioGRID) [PMID 26496610]; RNF113A (BioGRID) [PMID 35819319]; RNF2 (BioGRID) [PMID 24457600].
POLDIP3 interacts with RNPS1 (IntAct) [PMID 23084401]; RPS6KA1 (BioGRID) [PMID 25049393]; RPS6KB1 (BioGRID) [PMID 15341740]; RPS6KB2 (BioGRID) [PMID 25324306]; RTCB (BioGRID) [PMID 35271311]; S100B (BioGRID) [PMID 33961781]; SAP18 (IntAct) [PMID 23084401]; SARNP (IntAct/BioGRID) [PMID 28514442]; SBK3 (BioGRID) [PMID 32296183]; SENP3 (BioGRID) [PMID 33961781]; SIRT7 (BioGRID) [PMID 22586326]; SLX4 (BioGRID) [PMID 37071664]; SNRNP40 (BioGRID) [PMID 37689310]; SNRPA (BioGRID) [PMID 35271311]; SNRPB (BioGRID) [PMID 35271311]; SNRPF (BioGRID) [PMID 34133714]; SOX17 (IntAct/BioGRID) [PMID 35140242]; SOX2 (IntAct/BioGRID) [PMID 35140242]; SOX4 (IntAct/BioGRID) [PMID 35140242]; SOX5 (IntAct/BioGRID) [PMID 35140242]; SOX6 (IntAct/BioGRID) [PMID 35140242]; SRPK2 (BioGRID) [PMID 26167880]; SRSF1 (IntAct) [PMID 23084401]; SRSF2 (IntAct) [PMID 18423201]; STAT4 (IntAct/BioGRID) [PMID 35140242].
POLDIP3 interacts with TBX5 (BioGRID) [PMID 35182466]; TEKT2 (BioGRID) [PMID 26186194]; TEKT4 (BioGRID) [PMID 32296183]; TERF2 (BioGRID) [PMID 20811636]; TGOLN2 (IntAct/BioGRID) [PMID 29568061]; THOC1 (IntAct/BioGRID) [PMID 26496610]; THOC2 (IntAct/BioGRID) [PMID 26496610]; THOC5 (IntAct/BioGRID) [PMID 26496610]; THOC7 (IntAct/BioGRID) [PMID 26496610]; TLX2 (IntAct/BioGRID) [PMID 35140242]; TLX3 (IntAct/BioGRID) [PMID 35140242]; TOLLIP (BioGRID) [PMID 33961781]; TOP3B (IntAct/BioGRID) [PMID 24981860, 34709727]; TP53RK (IntAct/BioGRID) [PMID 32707033]; TPX2 (BioGRID) [PMID 33961781]; TRIM67 (BioGRID) [PMID 36215168]; U2AF2 (BioGRID) [PMID 26641092]; UBR1 (IntAct/BioGRID) [PMID 28514442, 33961781]; UBR5 (BioGRID) [PMID 33777788]; UFL1 (BioGRID) [PMID 32807901]; UPF3B (IntAct) [PMID 23084401]; USE1 (BioGRID) [PMID 33961781]; USP11 (BioGRID) [PMID 36490346]; USP20 (IntAct/BioGRID) [PMID 19615732]; WDR76 (BioGRID) [PMID 27248496].
POLDIP3 interacts with XRCC6 (BioGRID) [PMID 30585729]; YEATS4 (BioGRID) [PMID 26186194]; ZC3H18 (BioGRID) [PMID 29298432]; ZNF330 (BioGRID) [PMID 34079125]; ZNF746 (BioGRID) [PMID 25315684]; ZRANB1 (BioGRID) [PMID 32296183, 35944360].
POLDIP3 is in a complex with ALYREF (IntAct) [PMID 14681455, 33191911]; CHTOP (IntAct) [PMID 14681455, 33191911]; DDX39A (IntAct) [PMID 14681455, 33191911]; DDX39B (IntAct) [PMID 14681455, 33191911]; ERH (IntAct) [PMID 14681455, 33191911]; FYTTD1 (IntAct) [PMID 14681455, 33191911]; LUZP4 (IntAct) [PMID 14681455, 33191911]; NCBP3 (IntAct) [PMID 14681455, 33191911]; SARNP (IntAct) [PMID 14681455, 33191911]; THOC1 (IntAct) [PMID 14681455, 33191911]; THOC2 (IntAct) [PMID 14681455, 33191911]; THOC3 (IntAct) [PMID 14681455, 33191911]; THOC5 (IntAct) [PMID 14681455, 33191911]; THOC6 (IntAct) [PMID 14681455, 33191911]; THOC7 (IntAct) [PMID 14681455, 33191911]; ZC3H11A (IntAct) [PMID 14681455, 33191911].